Cell type: Epithelioid macrophage, Lung, Non-Small Cell Lung Cancer
Species: Homo sapiens
Database: CellMarker 2.0
Cell Ontology: CL:0002150
Papers: Antibody-Fc/FcR Interaction on Macrophages as a Mechanism for Hyperprogressive Disease in Non-small Cell Lung Cancer Subsequent to PD-1/PD-L1 Blockade. Clinical cancer research : an official journal of the American Association for 2019 (PMID 30206165)
Tissue: Lung
Condition: Non-Small Cell Lung Cancer

Marker genes (3):
- CD163 (CD163 molecule): experiment (PMID 30206165)
- CD274 (CD274 molecule): reported as PD-L1; experiment (PMID 30206165)
- CD33 (CD33 molecule): experiment (PMID 30206165)
